metal resistance: decreased (copper(II) oxide nanoparticle)
Saccharomyces cerevisiae S288C, Saccharomyces Genome Database phenotype annotations

Parent terms: is a metal resistance: decreased

Genes whose perturbation gives this phenotype (1):
- CUP2 (Cup2p): null, classical genetics PMID:23339633
